pyridoxamine phosphate oxidase activity
Candida albicans SC5314, Gene Ontology annotations

Catalysis of the reaction: pyridoxamine 5'-phosphate + H2O + O2 = pyridoxal 5'-phosphate + NH4+ + H2O2. This activity can also oxidize pyridoxine 5'-phosphate to pyridoxal 5'-phosphate + H2O2.

Identifier: GO:0004733
Parent terms: is a oxidoreductase activity, acting on the CH-NH2 group of donors, oxygen as acceptor
Aspect: molecular function
Evidence codes: IBA biological aspect of ancestor

Genes annotated directly (1):
- PDX3 (pyridoxamine-phosphate oxidase): enables, IBA
